rough endoplasmic reticulum
Homo sapiens, Harmonizome dataset GO Cellular Component Annotations 2015

The rough (or granular) endoplasmic reticulum (ER) has ribosomes adhering to the outer surface; the ribosomes are the site of translation of the mRNA for those proteins which are either to be retained within the cisternae (ER-resident proteins), the proteins of the lysosomes, or the proteins destined for export from the cell. Glycoproteins undergo their initial glycosylation within the cisternae. (Gene Ontology, GO_0005791)

Link: http://amigo.geneontology.org/amigo/term/GO:0005791
Set type: cellular component

Genes (40):
- ADCYAP1R1 (ADCYAP receptor type I)
- AQP2 (aquaporin 2)
- ARSB (arylsulfatase B)
- BGLAP (bone gamma-carboxyglutamate protein)
- CA4 (carbonic anhydrase 4)
- CANX (calnexin)
- CCL2 (C-C motif chemokine ligand 2)
- CDKAL1 (CDKAL1 threonylcarbamoyladenosine tRNA methylthiotransferase)
- CYBB (cytochrome b-245 beta chain)
- EPHA5 (EPH receptor A5)
- FKRP (fukutin related protein)
- GLUL (glutamate-ammonia ligase)
- HCRT (hypocretin neuropeptide precursor)
- HM13 (histocompatibility minor 13)
- HTR5A (5-hydroxytryptamine receptor 5A)
- KCNJ2 (potassium inwardly rectifying channel subfamily J member 2)
- LRAT (lecithin retinol acyltransferase)
- MYOC (myocilin)
- NCF1 (neutrophil cytosolic factor 1)
- NTRK2 (neurotrophic receptor tyrosine kinase 2)
- P2RX3 (purinergic receptor P2X 3)
- PCSK9 (proprotein convertase subtilisin/kexin type 9)
- PSEN1 (presenilin 1)
- PTGDS (prostaglandin D2 synthase)
- RAB14 (RAB14, member RAS oncogene family)
- RANGRF (RAN guanine nucleotide release factor)
- RPN1 (ribophorin I)
- RPN2 (ribophorin II)
- SCGB1A1 (secretoglobin family 1A member 1)
- SEC61A1 (SEC61 translocon subunit alpha 1)
- SEC62 (SEC62 preprotein translocation factor)
- SLC7A11 (solute carrier family 7 member 11)
- SNCA (synuclein alpha)
- SPPL3 (signal peptide peptidase like 3)
- STAU1 (staufen double-stranded RNA binding protein 1)
- STX17 (syntaxin 17)
- SUCO (SUN domain containing ossification factor)
- SYNE3 (spectrin repeat containing nuclear envelope family member 3)
- TMEM97 (transmembrane protein 97)
- TP63 (tumor protein p63)
